positive regulation of cell projection organization (GO:0031346)
Homo sapiens, miEAA, GO Annotations indirect mature

microRNAs (10):
hsa-miR-1225-3p, hsa-miR-1233-3p, hsa-miR-3689d, hsa-miR-6134, hsa-miR-665, hsa-miR-6807-5p, hsa-miR-6840-3p, hsa-miR-6851-5p, hsa-miR-6880-5p, hsa-miR-7847-3p
